GO term: omegasome
Species: Drosophila melanogaster
Database: Gene Ontology annotations
Description: Omega-shaped (as in the Greek capital letter) intracellular membrane-bounded organelle enriched in phosphatidylinositol 3-phosphate and dynamically connected to the endoplasmic reticulum. Omegasomes are the first step of the formation of autophagosomes via the phagophore assembly sites.
Identifier: GO:1990462
Parent terms: is a intracellular membrane-bounded organelle; part of endomembrane system
Child terms with annotated genes: omegasome membrane (1)
Aspect: cellular component
Evidence codes: IMP mutant phenotype

Genes annotated directly (2):
- Pi3K59F (Phosphatidylinositol 3-kinase 59F): located in, IMP PMID:28904211
- zda (zonda): located in, IMP PMID:28904211

Further genes annotated to more specific terms (1):
Atg14
